Organism: Homo sapiens
Source: ChEA3 tissue library, hematopoietic
Content: genes co-expressed with the factor in samples of this tissue

Co-expressed genes (300):
RP11-378J18.6 CRYBB1 CTD-2593A12.3 ARSI TRGV4 PHB1P5 AC004893.10 NACAP6 RP11-17P16.2 RP11-334A14.2 OXLD1 HS1BP3 FBXO8 HEATR5B GNL3LP1 BORCS8-MEF2B ABCA1 LCN10 ZGRF1 WDR82P2 FHIT FOXO1B ZNF548 SULF2 ZFTRAF1
KIF5B HLA-DPB1 PHB1P6 RP11-573C10.1 SOCS5P2 OR7E87P ETF1P2 VEZT ENOPH1 FOXO1 RBM46 ORMDL1 PRPF18 AC132008.1 RP11-409K20.7 CABCOCO1 RLIMP1 SLC25A6P4 RP11-407N17.3 UBE2W SP3P AKT1S1 ERP27 GSTA3 HSPE1P25
LSP1P3 TSPAN7 GNAS CH17-262O2.1 TUBAP4 SEMA6A AP5S1 RP11-392P7.1 MTERF4 SMR3B THUMPD1 RP11-356O24.1 ZNF787 NDUFB5 ATP5MKP1 ZNF507 FAM111A CLSTN3 TRIM54 MIOS RNF113A GNG5P3 KXD1 ZNF510 RSBN1
KDM6A FMR1 HECA RP11-576C12.1 CTD-2244C20.1 NXF4 LRIG1 RP11-449H3.1 PEX39 NIP7 AC213203.1 ITPRIP AC073072.6 WDR82 MAGED4B HAAO DNAJA1P3 RP11-318K12.3 FOXB1 BSDC1 MAGED4 DACH1 TXNRD3 LMTK2 RPL38P3
CTC-448F2.6 MRPL52 TRAF6 HMGB1P23 CCDC28A RP11-30K9.7 RP4-597J3.1 OR7E96P POLR3E GRAMD1B SLC25A5P7 RP1-169K13.3 NRIP2 RP11-549B18.3 CORO6 CRAMP1 SP3 RP11-50D9.4 RP3-520B18.1 PPIAP23 LCN1 PSD3 RNASEH2B RP11-697E2.12 SMARCE1
EIF2AK3 RPL35AP15 ARFGAP1 RP11-1109M24.14 RP1-130G2.1 KCNQ2 RAD17P1 LPCAT2 KATNAL1 RDX RP11-101B14.4 MSLNL PRORP TGIF2 HNF1A TMEM200B SMURF1 RP11-11A5.1 RP11-597A11.3 CCL27 TMPRSS11D RPL23AP86 TSPAN13 PRDM11 ARIH1
RP4-593M8.1 ZNF132 YTHDC2 RP9 ZNF90P1 OR7E157P CDK5P1 ENPP7P7 SNX30 LCA5 RP11-377D9.1 PSPC1P1 PPIAP26 MAST3 PLEKHG5 HIGD1AP10 HNRNPH1 VWA8 ERCC3 KMT2E MEMO1 RP11-213G2.3 MSX2P1 MAP1S RTCA
HS6ST1 VSIG10L KBTBD8 RB1CC1 FNDC3CP PPP2R1B SPOPL SAP18P2 RP11-690D19.4 FBXL13 TCF24 FAM86HP SMIM35 CEP120 DNAJC5B RP11-489M13.1 HIPK3 GMFG PPIP5K1 PIAS2 UBE2D3 ZBTB11 CTNNB1 ARRDC3 RBM8B
RP11-73B2.6 RP11-235E17.5 RCHY1 ZC3H3 RPS12P18 DXO FOXN2 TRAV8-2 RP11-258C19.4 GIMAP3P CCDC25 BUD23 WFDC2 RP11-666O2.5 TOMM20P4 MARK3P3 RP11-435I10.3 CYP2G1P TEX22 EXOC3 RAD21 PPP4R1L RP11-591L14.1 MTCO2P17 CHCHD4P4
VWCE PCBP1 HECTD2 NT5C3A MTCO3P17 SMIM26 ROCK1 CHCHD2P2 NBPF13P SRSF10 RPL38P4 RP11-603B24.2 RP11-1223D19.1 AC073476.1 UBALD2 SERTAD2 IP6K1 CAPN7 DLST SFPQ PCP2 CTF2P EXOC4 IMMTP1 APOOL
RLIM RP11-941H19.1 PLEKHM2 NPM1P4 FBRS PPP1R11P1 IFT46 ADCY3 GLRXP3 RP11-744K17.8 SIK3 COX6B1 SLC25A5P6 TNRC6C TP53BP2 PSME4 C3orf86P ZNF335 CPEB2 USPL1 UBC KRABD4 ANO4 AC098828.3 ZNF618
UBTFL8 CTAGE12P VPS51 WDR7 PIM3 TICRR RPL23AP18 LUZP1 FAM220BP RPL7P55 FOXN3 GDPD5 AC027612.6 TRBJ2-4 ZNF169 PSPC1 RP11-627K11.1 TPT1P13 GPX1P2 BMP2K TCOF1 RP11-286H14.1 HNRNPDL PDX1 CLCF1

Transcription factor: ADNP2 (ADNP homeobox 2)
